# Impaired vibration sensation at ankles

Organism: Homo sapiens
Source: Human Phenotype Ontology gene annotations

A decrease in the ability to perceive vibration at the ankles. Clinically, this is usually tested with a tuning fork which vibrates at 128 Hz and is applied to the malleoli of the ankles.

Genes with this phenotype in their diseases (13):
- ABCD1 (ATP binding cassette subfamily D member 1): adrenoleukodystrophy (OMIM:300100)
- ALDH18A1 (aldehyde dehydrogenase 18 family member A1): Autosomal recessive spastic paraplegia type 9B (ORPHA:447760, occasional)
- AMPD2 (adenosine monophosphate deaminase 2): hereditary spastic paraplegia 63 (OMIM:615686, 1/2)
- B4GALNT1 (beta-1,4-N-acetyl-galactosaminyltransferase 1): Autosomal recessive spastic paraplegia type 26 (ORPHA:101006, occasional)
- CACNA1G (calcium voltage-gated channel subunit alpha1 G): Spinocerebellar ataxia type 42 (ORPHA:458803, frequent); spinocerebellar ataxia type 42 (OMIM:616795, 6/13)
- GBA2 (glucosylceramidase beta 2): Autosomal recessive spastic paraplegia type 46 (ORPHA:320391, occasional)
- KCND3 (potassium voltage-gated channel subfamily D member 3): Spinocerebellar ataxia type 19/22 (ORPHA:98772, frequent)
- PRKCG (protein kinase C gamma): spinocerebellar ataxia type 14 (OMIM:605361)
- REEP2 (receptor accessory protein 2): Autosomal spastic paraplegia type 72 (ORPHA:401849, occasional)
- SPART (spartin): Troyer syndrome (OMIM:275900, 2/2)
- SPAST (spastin): Autosomal dominant spastic paraplegia type 4 (ORPHA:100985, frequent)
- UCHL1 (ubiquitin C-terminal hydrolase L1): early-onset progressive neurodegeneration-blindness-ataxia-spasticity syndrome (OMIM:615491, 3/3)
- XK (X-linked Kx blood group antigen, Kell and VPS13A binding protein): XK-related neurodegenerative disease (OMIM:300842, 6/15)

Identifier: HP:0006938
Synonyms: Decreased vibration sense at ankles; Decreased vibration sense in feet
Parent terms: is a Impaired vibration sensation in the lower limbs; is a Impaired distal vibration sensation
